Phenotype: abolished polyphosphatase activity
Species: Schizosaccharomyces pombe
Database: PomBase single-locus phenotype annotations
Description: A molecular function phenotype in which a polyphosphatase activity is absent.
Identifier: FYPO:0008276
Parent terms: is a abolished catalytic activity

Genes whose perturbation gives this phenotype (1):
- aps1 (diadenosine 5',5'''-p1,p6-hexaphosphate hydrolase Aps1): aps1-E89A,E93A (amino_acid_mutation, Overexpression, Enzyme assay data) PMID:38940614
